Organism: Homo sapiens
Source: miEAA, NPInter mature

microRNAs (47):
hsa-miR-125b-5p, hsa-miR-129-2-3p, hsa-miR-1323, hsa-miR-149-3p, hsa-miR-15b-5p, hsa-miR-16-1-3p, hsa-miR-183-3p, hsa-miR-18a-3p, hsa-miR-18b-5p, hsa-miR-19a-3p, hsa-miR-19b-1-5p, hsa-miR-19b-2-5p, hsa-miR-2052, hsa-miR-221-3p, hsa-miR-296-3p, hsa-miR-299-3p, hsa-miR-30d-3p, hsa-miR-30e-3p, hsa-miR-3140-3p, hsa-miR-320a-3p, hsa-miR-320b, hsa-miR-320c, hsa-miR-320d, hsa-miR-324-3p, hsa-miR-331-3p,
hsa-miR-362-3p, hsa-miR-362-5p, hsa-miR-382-3p, hsa-miR-4312, hsa-miR-450b-3p, hsa-miR-4735-5p, hsa-miR-493-5p, hsa-miR-500b-5p, hsa-miR-502-3p, hsa-miR-505-3p, hsa-miR-543, hsa-miR-548a-3p, hsa-miR-548e-3p, hsa-miR-548f-3p, hsa-miR-548g-3p, hsa-miR-548o-3p, hsa-miR-548x-3p, hsa-miR-582-3p, hsa-miR-659-3p, hsa-miR-664a-3p, hsa-miR-668-3p, hsa-miR-892b

microRNA set: RPLP0
